Organism: Mus musculus
Source: miEAA, KEGG mature

microRNAs (441):
mmu-miR-195a-5p, mmu-miR-29c-3p, mmu-miR-3108-5p, mmu-miR-743a-3p, mmu-miR-31-5p, mmu-miR-374b-5p, mmu-miR-1897-3p, mmu-miR-466f, mmu-miR-211-5p, mmu-miR-324-3p, mmu-miR-302d-3p, mmu-miR-878-5p, mmu-miR-875-5p, mmu-miR-29a-3p, mmu-miR-196a-5p, mmu-miR-466l-5p, mmu-miR-1187, mmu-miR-1955-3p, mmu-miR-295-3p, mmu-miR-297b-3p, mmu-miR-1249-3p, mmu-miR-208a-5p, mmu-miR-3474, mmu-miR-350-3p, mmu-miR-669k-3p,
mmu-miR-190a-5p, mmu-miR-466e-5p, mmu-miR-183-5p, mmu-miR-146b-5p, mmu-miR-497a-5p, mmu-miR-335-5p, mmu-miR-675-3p, mmu-miR-370-3p, mmu-miR-375-3p, mmu-miR-24-3p, mmu-miR-410-3p, mmu-miR-216a-5p, mmu-miR-466c-3p, mmu-miR-3074-1-3p, mmu-miR-3095-5p, mmu-miR-25-3p, mmu-miR-1192, mmu-miR-30c-5p, mmu-miR-292a-3p, mmu-miR-3058-5p, mmu-miR-544-3p, mmu-miR-466e-3p, mmu-miR-376c-3p, mmu-miR-199a-3p, mmu-miR-298-5p,
mmu-miR-129-1-3p, mmu-miR-101a-3p, mmu-miR-466m-5p, mmu-miR-26a-5p, mmu-miR-335-3p, mmu-miR-466h-5p, mmu-miR-5128, mmu-miR-409-5p, mmu-miR-466i-5p, mmu-miR-668-3p, mmu-miR-582-3p, mmu-let-7c-5p, mmu-miR-291b-3p, mmu-miR-152-3p, mmu-miR-466m-3p, mmu-miR-5113, mmu-miR-144-3p, mmu-miR-488-3p, mmu-miR-466j, mmu-miR-3064-5p, mmu-miR-378a-3p, mmu-miR-142a-3p, mmu-miR-3075-5p, mmu-miR-5119, mmu-miR-466p-3p,
mmu-miR-181d-5p, mmu-miR-3473d, mmu-miR-421-3p, mmu-miR-467f, mmu-miR-103-3p, mmu-miR-466b-3p, mmu-miR-505-3p, mmu-miR-880-3p, mmu-miR-133a-3p, mmu-miR-29b-3p, mmu-miR-139-5p, mmu-miR-3079-5p, mmu-miR-3061-3p, mmu-miR-883b-3p, mmu-miR-181c-5p, mmu-miR-210-3p, mmu-miR-16-5p, mmu-miR-1306-5p, mmu-miR-199a-5p, mmu-miR-374c-5p, mmu-miR-205-5p, mmu-miR-27a-3p, mmu-miR-351-5p, mmu-miR-134-5p, mmu-miR-3068-5p,
mmu-miR-466o-3p, mmu-miR-105, mmu-miR-207, mmu-miR-466k, mmu-miR-217-5p, mmu-miR-3074-2-3p, mmu-miR-1955-5p, mmu-miR-684, mmu-miR-1843a-5p, mmu-miR-301b-3p, mmu-miR-34a-5p, mmu-miR-704, mmu-miR-804, mmu-miR-758-3p, mmu-miR-5125, mmu-miR-706, mmu-miR-770-3p, mmu-miR-669f-3p, mmu-miR-568, mmu-miR-466a-5p, mmu-miR-292a-5p, mmu-miR-1933-3p, mmu-miR-323-5p, mmu-let-7f-5p, mmu-miR-483-5p,
mmu-miR-26b-5p, mmu-miR-5135, mmu-miR-1a-3p, mmu-let-7g-5p, mmu-miR-666-3p, mmu-miR-1960, mmu-miR-677-5p, mmu-miR-541-5p, mmu-miR-204-5p, mmu-miR-489-3p, mmu-miR-455-5p, mmu-miR-3092-3p, mmu-miR-216b-5p, mmu-miR-1983, mmu-miR-7b-5p, mmu-miR-5098, mmu-miR-1197-3p, mmu-miR-5124a, mmu-miR-302a-3p, mmu-miR-3475-3p, mmu-miR-3082-5p, mmu-miR-692, mmu-miR-3470a, mmu-miR-1953, mmu-miR-223-3p,
mmu-miR-511-5p, mmu-miR-540-3p, mmu-miR-208a-3p, mmu-miR-344d-3p, mmu-miR-543-3p, mmu-miR-19b-3p, mmu-miR-129-2-3p, mmu-miR-466a-3p, mmu-miR-466i-3p, mmu-miR-125b-5p, mmu-let-7e-5p, mmu-miR-296-3p, mmu-miR-499-5p, mmu-miR-466c-5p, mmu-miR-3572-3p, mmu-miR-29b-1-5p, mmu-miR-291b-5p, mmu-miR-10a-5p, mmu-miR-221-3p, mmu-miR-3082-3p, mmu-miR-363-5p, mmu-miR-717, mmu-miR-1843b-5p, mmu-miR-409-3p, mmu-miR-712-5p,
mmu-miR-449a-5p, mmu-miR-140-5p, mmu-miR-150-5p, mmu-miR-3106-5p, mmu-miR-590-3p, mmu-miR-503-5p, mmu-miR-148b-3p, mmu-miR-466f-3p, mmu-miR-294-3p, mmu-miR-434-3p, mmu-miR-1195, mmu-miR-5133, mmu-miR-3071-5p, mmu-miR-297b-5p, mmu-miR-453, mmu-let-7i-5p, mmu-miR-3085-3p, mmu-miR-466n-5p, mmu-miR-133b-3p, mmu-miR-466l-3p, mmu-miR-222-3p, mmu-miR-297c-5p, mmu-miR-1199-5p, mmu-miR-1969, mmu-miR-290a-3p,
mmu-miR-744-5p, mmu-miR-1971, mmu-miR-342-5p, mmu-miR-1968-5p, mmu-miR-450b-5p, mmu-miR-669a-3p, mmu-miR-3471, mmu-miR-193b-3p, mmu-miR-3103-3p, mmu-miR-331-5p, mmu-miR-28a-5p, mmu-miR-181a-5p, mmu-miR-200c-3p, mmu-miR-3470b, mmu-miR-148a-3p, mmu-miR-181b-5p, mmu-miR-466q, mmu-miR-1839-5p, mmu-miR-3967, mmu-miR-98-5p, mmu-miR-194-5p, mmu-miR-876-5p, mmu-miR-92b-3p, mmu-miR-214-3p, mmu-miR-329-3p,
mmu-miR-883a-3p, mmu-miR-10b-5p, mmu-miR-182-5p, mmu-miR-19a-3p, mmu-miR-143-3p, mmu-miR-425-5p, mmu-miR-300-3p, mmu-miR-136-5p, mmu-miR-1927, mmu-miR-669m-3p, mmu-miR-5130, mmu-miR-1903, mmu-miR-153-3p, mmu-miR-486a-5p, mmu-miR-592-5p, mmu-miR-30d-5p, mmu-miR-330-5p, mmu-miR-511-3p, mmu-miR-202-3p, mmu-miR-466b-5p, mmu-miR-3473b, mmu-miR-1954, mmu-miR-20b-5p, mmu-miR-138-5p, mmu-miR-455-3p,
mmu-miR-743b-3p, mmu-miR-653-5p, mmu-miR-326-3p, mmu-miR-129-5p, mmu-miR-669b-5p, mmu-miR-509-5p, mmu-miR-412-3p, mmu-miR-466f-5p, mmu-miR-694, mmu-miR-188-3p, mmu-miR-297a-5p, mmu-miR-1929-5p, mmu-miR-146a-3p, mmu-miR-361-5p, mmu-miR-1956, mmu-miR-1941-3p, mmu-miR-302b-3p, mmu-miR-505-5p, mmu-miR-674-5p, mmu-miR-367-3p, mmu-miR-9-5p, mmu-miR-3089-3p, mmu-miR-615-3p, mmu-miR-125a-5p, mmu-miR-126a-5p,
mmu-miR-33-5p, mmu-miR-126a-3p, mmu-miR-146a-5p, mmu-miR-544-5p, mmu-miR-468-3p, mmu-miR-30b-5p, mmu-miR-669h-3p, mmu-miR-1897-5p, mmu-miR-759, mmu-let-7b-5p, mmu-miR-703, mmu-miR-431-5p, mmu-miR-339-5p, mmu-miR-1894-5p, mmu-miR-32-5p, mmu-miR-340-5p, mmu-miR-5121, mmu-miR-15a-5p, mmu-miR-539-3p, mmu-miR-695, mmu-miR-452-5p, mmu-miR-467g, mmu-miR-145a-5p, mmu-miR-448-3p, mmu-miR-22-3p,
mmu-miR-3077-3p, mmu-miR-5110, mmu-miR-3104-5p, mmu-miR-3057-5p, mmu-miR-290a-5p, mmu-miR-1224-5p, mmu-miR-450b-3p, mmu-miR-99b-5p, mmu-miR-669i, mmu-miR-466o-5p, mmu-miR-5106, mmu-miR-3100-5p, mmu-miR-30e-5p, mmu-miR-3969, mmu-miR-142a-5p, mmu-miR-196b-5p, mmu-miR-343, mmu-miR-7a-5p, mmu-miR-669j, mmu-miR-3102-3p, mmu-miR-741-3p, mmu-miR-686, mmu-miR-296-5p, mmu-miR-466d-5p, mmu-miR-495-3p,
mmu-miR-3065-5p, mmu-miR-23b-3p, mmu-miR-709, mmu-miR-2861, mmu-miR-92a-3p, mmu-miR-1b-5p, mmu-miR-1264-3p, mmu-miR-429-3p, mmu-miR-185-5p, mmu-miR-377-3p, mmu-miR-1981-5p, mmu-miR-3093-5p, mmu-miR-380-3p, mmu-miR-21a-5p, mmu-miR-208b-3p, mmu-miR-486b-5p, mmu-miR-669o-3p, mmu-miR-155-5p, mmu-miR-1931, mmu-miR-331-3p, mmu-miR-5101, mmu-miR-3064-3p, mmu-miR-17-5p, mmu-miR-449c-5p, mmu-miR-23a-3p,
mmu-miR-122-5p, mmu-miR-1928, mmu-let-7d-5p, mmu-miR-291a-5p, mmu-miR-149-5p, mmu-miR-124-3p, mmu-miR-467a-5p, mmu-miR-3097-3p, mmu-miR-882, mmu-miR-346-5p, mmu-miR-466n-3p, mmu-miR-673-3p, mmu-miR-106a-5p, mmu-miR-451a, mmu-miR-3072-3p, mmu-miR-3066-5p, mmu-miR-1896, mmu-miR-697, mmu-miR-5114, mmu-miR-342-3p, mmu-miR-381-3p, mmu-miR-362-5p, mmu-miR-193a-3p, mmu-miR-363-3p, mmu-miR-203-3p,
mmu-miR-669a-3-3p, mmu-miR-344f-3p, mmu-miR-669e-5p, mmu-miR-1194, mmu-miR-218-5p, mmu-miR-883a-5p, mmu-miR-669m-5p, mmu-miR-128-3p, mmu-miR-683, mmu-miR-188-5p, mmu-miR-466p-5p, mmu-miR-466h-3p, mmu-miR-3113-5p, mmu-miR-3105-3p, mmu-miR-3093-3p, mmu-miR-30a-5p, mmu-miR-1961, mmu-miR-5127, mmu-miR-200b-3p, mmu-miR-1190, mmu-miR-490-3p, mmu-let-7a-5p, mmu-miR-665-3p, mmu-miR-369-3p, mmu-miR-34c-5p,
mmu-miR-466g, mmu-miR-3110-5p, mmu-miR-1912-3p, mmu-miR-34b-5p, mmu-miR-574-5p, mmu-miR-376b-3p, mmu-miR-873a-5p, mmu-miR-3963, mmu-miR-449b, mmu-miR-3089-5p, mmu-miR-760-5p, mmu-miR-3964, mmu-miR-3057-3p, mmu-miR-3112-5p, mmu-miR-3087-3p, mmu-miR-466d-3p, mmu-miR-3086-3p, mmu-miR-384-5p, mmu-miR-1904, mmu-miR-3473a, mmu-miR-3961, mmu-miR-291a-3p, mmu-miR-669n, mmu-miR-328-3p, mmu-miR-338-3p,
mmu-miR-1942, mmu-miR-410-5p, mmu-miR-546, mmu-miR-3102-5p, mmu-miR-362-3p, mmu-miR-1936, mmu-miR-344e-3p, mmu-miR-3971, mmu-miR-3079-3p, mmu-miR-92a-2-5p, mmu-miR-1198-5p, mmu-miR-493-3p, mmu-miR-3473c, mmu-miR-3098-3p, mmu-miR-382-5p, mmu-miR-3091-3p

microRNA set: Herpes simplex virus 1 infection
